# RARB (retinoic acid receptor beta)

Organism: Homo sapiens
Source: ChEA3, GTEx co-expression library
Content: the 300 genes whose expression follows the factor's most closely across GTEx samples

Co-expressed genes (299):
ADCY5, INPP5A, MEIS2, CACNB2, PALLD, HLF, FAM20B, CHMP3, MXRA7, PPP1CB, S1PR3, SORBS1, KANK2, EML1, FOXP1, TPM1, RBPMS, COL4A6, SYNM, EPHA7, PGM5, NPTN, PRDM11, KIAA0753, DPYSL3,
SMC2-DT, CCND2-AS1, NTN1, PPP1R12A, DMPK, JPH2, CTF1, RNF150, ARMC9, FOXF2, WFS1, NKX6-1, PKIG, ARHGAP10, KLHL23, PPP1R12B, KCNMB1, CACNA1H, CALD1, LINC01278, SLMAP, ARHGEF17, SRF, WWTR1, COL4A5,
MYH11, KLHL13, SMTN, ZMYND11, GPC4, MSRB3, COX20, PYGB, NRP2, PRICKLE2, ANKS1A, LIMS2, SCMH1, CBY1, ADD1, ITGA1, RBPMS2, PLCB1, DGKG, CBX7, FERMT2, MYL9, LPP, SSBP2, SELENOM,
DHX35, ZHX3, GUCY1B1, SEMA3A, RIC8B, EID1, SLC27A6, MYLK, TAF9B, ZBTB4, BBS1, LMOD1, ZDHHC15, CACNA1C, TRPC1, ANTXR2, BMPR1A, PARVA, HECTD2, PDE7B, GATAD2A, MPDZ, DMWD, PRUNE2, HIF3A,
HPSE2, NIBAN1, TTC23, MOCS2, LINC01695, ADAMTS9-AS1, SLITRK3, PDZRN3, LINC00163, ZSCAN18, VCL, TMEM245, ZNF154, KCNMA1, PLEKHA3, TGFB1I1, CD27-AS1, SYDE2, ILK, KCNB1, ITPR1, C6orf89, SCUBE1, PDE3A, SGCB,
SLC2A12, ZNF503, PDE5A, FBXO30, DENND2A, PROSER1, ADH5, HSPB8, ARSB, ZNF503-AS2, KATNAL1, NCKAP1, KCNQ4, UTP18, DGKB, ARHGEF26, SMAD9, KLHL42, RAB9B, MYOCD, TCEAL4, TMEM8B, B3GLCT, RASD2, METTL24,
RAP1A, CSRP1, PCP4, GPR21, STON1, RHEB, ACTN1, EZH2, IGSF9B, PBX1, SPOP, TACC1, SPRYD3, FBXL7, RRAS, CUEDC1, CC2D2A, LINC01266, DIP2C, TSPYL3, IRAG1, AKT3, RPS6KA5, ADARB1, LSM11,
RGS9, ARMCX1, LINC00923, NFE2L3, TRMT61A, RTL8A, TNFSF12, GNAL, SORBS2, JARID2, RSPO3, TSPAN18, LAMB2, PCDHB10, TOR1AIP1, WLS, SYNPO2, CHRM3, RTL8C, PPP1R12C, GPR6, PLEKHA5, SRPK1, NXT2, CNN1,
DRD1, OCRL, SLIT2, CAPN15, ZNF615, PPP1R9A, SOBP, BCL7B, ADAMTS19, DIXDC1, FAM168B, AP1G1, TPBG, NUP50, ERC1, GUCY1A1, LRCH2, KCNF1, MAP3K20, JAM3, STXBP4, DCAF15, CPSF4, MXI1, ANKMY2,
CETN2, PTPN5, BRMS1, MAMDC2, WDFY2, CAPZA1, LMO3, HOXA4, LCORL, ZNF208, NFIA, GPR52, ARPP21, ANGPTL1, REEP1, CYP2U1, CRIP2, ZC4H2, PTMS, FAXC, ANKRD63, MICOS10, PPP4C, BAZ1A, EXTL2,
DES, HACD1, CHIC1, SEMA3E, MANBAL, DNAAF9, DPH6-DT, VPS45, ARL2, FAT3, SRSF9, GCC1, DCUN1D4, LAMP5, ZNF542P, WDR55, LRRTM1, ADAMTS19-AS1, KCNA4, AKIP1, TCEAL1, ARHGEF25, A2M-AS1, ZC3H12B, KCTD5,
HDAC9, PRKAG2, TET3, DUSP19, PCDH7, ITGA9, PCNP, EBF4, DGKH, TRPC6, RASL12, SLC45A1, FANCG, BCL9, TMEM47, GABRA5, EOGT, GAB1, RNF216-IT1, TEN1, PLCL1, CZIB, TYW3, PDZRN4
